GO term: asparagine synthase (glutamine-hydrolyzing) activity
Species: Mus musculus
Database: Gene Ontology annotations
Description: Catalysis of the reaction: ATP + L-aspartate + L-glutamine = AMP + diphosphate + L-asparagine + L-glutamate.
Identifier: GO:0004066
Parent terms: is a carbon-nitrogen ligase activity, with glutamine as amido-N-donor
Aspect: molecular function
Evidence codes: IBA biological aspect of ancestor; IEA electronic annotation; IMP mutant phenotype; ISO sequence orthology

Genes annotated directly (1):
- Asns (asparagine synthetase): enables, IMP (part of L-asparagine biosynthetic process) PMID:35857457; IEA; ISO; IBA
